# Guanosine diphosphate

Organism: Homo sapiens
Source: Harmonizome dataset HMDB Metabolites of Enzymes
Set type: metabolite
Association: protein-metabolite associations by manual literature curation
Measurement: association by literature curation

Genes (219):
ABI1, ADSS1, ADSS2, ALG1, ALG11, ALG2, ALS2CL, ARHGDIA, ARHGDIB, ARHGDIG, ARHGEF1, ARHGEF10L, ARHGEF11, ARHGEF12, ARHGEF17, ARHGEF18, ARHGEF25, ARHGEF28, ARHGEF3, ARHGEF37, ARHGEF39, ARHGEF4, ARHGEF6, ARHGEF7, ARHGEF9,
CANT1, CCPG1, CDC42, CTNNAL1, DEF6, DNM1, DNM1L, DNM2, DNM3, DOCK1, DOCK10, DOCK2, DOCK3, DOCK4, DOCK5, DOCK6, DOCK7, DOCK8, DPM1, DPM2, DPM3, ECT2L, EEF1A1, EEF1A2, EEF2,
EFL1, EIF5, ELMO1, ELMO2, ELMO3, ENTPD1, ENTPD3, ENTPD4, ENTPD5, ENTPD6, ENTPD8, FARP2, FPGT, FUT1, FUT2, FUT3, FUT5, FUT6, FUT7, FUT8, FUT9, GAPVD1, GDI1, GDI2, GDPGP1,
GEM, GFM1, GFM2, GFUS, GMDS, GMPPA, GMPPB, GNA11, GNA12, GNA13, GNA14, GNA15, GNAI1, GNAI2, GNAI3, GNAL, GNAO1, GNAQ, GNAS, GNAT1, GNAT2, GNAZ, GNB1, GNB2, GNB3,
GNB4, GNB5, GNG10, GNG11, GNG12, GNG13, GNG2, GNG3, GNG4, GNG5, GNG7, GNG8, GNGT1, GNGT2, GNL1, GPSM1, GRAP, GRB2, GUF1, GUK1, HDDC3, HERC1, HRAS, HYKK, IQSEC1,
IQSEC3, IRGC, KNDC1, LPAR2, MADD, MCF2, MCF2L, MCF2L2, MFN1, MFN2, NET1, NGEF, NME1, NME2, NME2P1, NME3, NME4, NME5, NME6, NME7, NUDT15, NUDT17, NUDT18, NUDT8, OPA1,
PCK1, PCK2, PFKL, PFKM, PFKP, PKLR, PKM, PLEKHG6, PNPT1, POFUT1, POFUT2, PREB, PREX1, PREX2, PSD, PSD3, PSD4, RAB3IL1, RAB5A, RAB5B, RAC1, RAC2, RALGPS1, RALGPS2, RANBP3,
RAPGEF2, RAPGEF3, RAPGEF4, RAPGEF5, RAPGEF6, RAPGEFL1, RASGEF1A, RASGEF1B, RASGEF1C, RASGRP3, RCC2, RGL1, RGL2, RGL3, RHOQ, RHOU, RIC8A, RIC8B, RIN1, RIN2, RIN3, RIT1, RIT2, RP2, RRAGA,
RRAGB, RRAGC, RRAGD, RRM1, RRM2, RRM2B, SAR1B, SERGEF, SORBS3, SUCLA2, SUCLG1, SUCLG2, SWAP70, TIAM2, TUFM, UCK1, UCK2, UCKL1, VAV2

Link: http://www.hmdb.ca/metabolites/HMDB01201
